Set: LENOGRASTIM
Species: Homo sapiens
Database: Harmonizome dataset DGIdb Drug Targets 2026
Link: https://dgidb.org/results?searchType=drug&searchTerms=LENOGRASTIM
Set type: drug
Association: protein-drug associations by data aggregation and curation
Measurement: association by data aggregation

Genes (9):
HOXA9, ACP5, PLAUR, CSF3R, PLAU, MMP2, CSF1R, PIK3CG, ABCB1
